Highly expressed in Breast epithelial cell
Rattus norvegicus, miEAA, Cellular miRNAome Highly expressed mature

microRNAs (13):
rno-let-7b-5p, rno-miR-21-5p, rno-miR-100-5p, rno-miR-92a-3p, rno-miR-22-3p, rno-let-7f-5p, rno-let-7c-5p, rno-miR-31a-5p, rno-miR-222-3p, rno-miR-27a-3p, rno-miR-181a-5p, rno-miR-205, rno-miR-30a-5p
